Disease: Meningioma
Species: Homo sapiens
Database: DisGeNET, curated associations
UMLS: C0025286
Class: Neoplastic Process

Associated genes (19):
- NF2 (NF2, moesin-ezrin-radixin like (MERLIN) tumor suppressor): score 0.80; CGI, CTD, ORPHANET; 2 papers
- AKT1 (AKT serine/threonine kinase 1): score 0.70; CGI, CTD; 1 papers
- BAP1 (BRCA1 associated deubiquitinase 1): score 0.69; CTD, GENOMICS_ENGLAND; 1 papers
- SMARCB1 (SWI/SNF related BAF chromatin remodeling complex subunit B1): score 0.50; ORPHANET; 1 papers
- PDGFB (platelet derived growth factor subunit B): score 0.46; ORPHANET; 1 papers
- SMARCE1 (SWI/SNF related BAF chromatin remodeling complex subunit E1): score 0.46; CGI; 0 papers
- PTEN (phosphatase and tensin homolog): score 0.44; CTD; 1 papers
- SUFU (SUFU negative regulator of hedgehog signaling): score 0.44; ORPHANET; 1 papers
- MLLT10 (MLLT10 histone lysine methyltransferase DOT1L cofactor): score 0.42; CTD; 1 papers
- WRN (WRN RecQ like helicase): score 0.41; CGI; 0 papers
- PGR (progesterone receptor): score 0.40; CTD; 3 papers
- SMO (smoothened, frizzled class receptor): score 0.39; CTD; 1 papers
- TRAF7 (TNF receptor associated factor 7): score 0.39; CGI; 0 papers
- KLF4 (KLF transcription factor 4): score 0.37; CGI; 0 papers
- CST3 (cystatin C): score 0.32; CTD; 1 papers
- CSTB (cystatin B): score 0.32; CTD; 1 papers
- CTSL (cathepsin L): score 0.32; CTD; 1 papers
- HES1 (hes family bHLH transcription factor 1): score 0.32; CTD; 1 papers
- ALAD (aminolevulinate dehydratase): score 0.30; CTD; 1 papers
